Organism: Danio rerio
Source: Alliance of Genome Resources curated wild-type expression
Aspect: zebrafish anatomy

Genes expressed here (2):
- pax4 (paired box 4): (Pharyngula:Prim-15, RNA in situ) PMID:23244389; (Pharyngula:Prim-5, RNA in situ) PMID:23244389
- sst2 (somatostatin 2): (Larval:Protruding-mouth, RNA in situ) PMID:20177065; (Pharyngula:Prim-15, RNA in situ) PMID:23244389; 1 more

Further genes annotated to more specific terms (8):
- cdx1b (caudal type homeobox 1 b)
- nmba (neuromedin Ba)
- cdx4 (caudal type homeobox 4)
- sst1.1 (somatostatin 1, tandem duplicate 1)
- lamc2 (laminin subunit gamma 2)
- gck (glucokinase (hexokinase 4))
- slc7a7 (solute carrier family 7 member 7)
- map3k15 (mitogen-activated protein kinase kinase kinase 15)

Structure: D cell
A cell found throughout the gastrointestinal tract and in the pancreas. They secrete somatostatin in both an endocrine and paracrine manner. Somatostatin inhibits gastrin, cholecystokinin, insulin, glucagon, pancreatic enzymes, and gastric hydrochloric acid. A variety of substances which inhibit gastric acid secretion (vasoactive intestinal peptide, calcitonin gene-related peptide, cholecystokinin, beta-adrenergic agonists, and gastric inhibitory peptide) are thought to act by releasing somatostatin.
Identifier: ZFA:0009228
Synonyms: D cells
Parent terms: is a enteroendocrine cell; is a somatostatin secreting cell; part of digestive system
Child terms with annotated genes: pancreatic D cell (9)
